intracellular phosphate ion homeostasis
Mus musculus, Gene Ontology annotations

A homeostatic process involved in the maintenance of a steady state level of phosphate ions within a cell.

Identifier: GO:0030643
Synonyms: cellular phosphate ion homeostasis; intracellular Pi homeostasis
Parent terms: is a phosphate ion homeostasis; is a intracellular chemical homeostasis
Aspect: biological process
Evidence codes: IBA biological aspect of ancestor; IEA electronic annotation; IMP mutant phenotype; ISO sequence orthology; ISS sequence or structural similarity

Genes annotated directly (11):
- Abcc6 (ATP-binding cassette, sub-family C member 6): involved in, IMP PMID:24277820; ISO; IEA
- Enpp1 (ectonucleotide pyrophosphatase/phosphodiesterase 1): involved in, ISO
- Fgf23 (fibroblast growth factor 23): acts upstream of or within, IMP (occurs in blood) PMID:15579309
- Gcm2 (glial cells missing homolog 2): involved in, ISO; ISS PMID:9928992
- Nherf1 (NHERF family PDZ scaffold protein 1): acts upstream of or within, IMP PMID:12169661
- Slc34a1 (solute carrier family 34 (sodium phosphate), member 1): involved in, IBA
- Slc34a2 (solute carrier family 34 (sodium phosphate), member 2): involved in, IBA; IEA; ISO
- Slc34a3 (solute carrier family 34 (sodium phosphate), member 3): involved in, IBA; IEA; ISO
- Spp1 (secreted phosphoprotein 1): acts upstream of or within, IMP PMID:17898038
- Umod (uromodulin): acts upstream of or within, IMP PMID:17898038
- Xpr1 (xenotropic and polytropic retrovirus receptor 1): involved in, ISS; IBA; IEA; ISO
